# Endothelial cell, Testis

Organism: Homo sapiens
Source: CellMarker 2.0
Tissue: Testis
Condition: normal

Marker genes (9):
- EGFL7 (EGF like domain multiple 7): experiment (PMID 34471128)
- RBP7 (retinol binding protein 7): experiment (PMID 34471128)
- HES1 (hes family bHLH transcription factor 1): experiment (PMID 34471128)
- NOTCH4 (notch receptor 4): experiment (PMID 34471128)
- PECAM1 (platelet and endothelial cell adhesion molecule 1): experiment (PMID 31978344, 34471128)
- TIE1 (tyrosine kinase with immunoglobulin like and EGF like domains 1): experiment (PMID 32504559)
- PRSS23 (serine protease 23): experiment (PMID 34471128)
- CD34 (CD34 molecule): experiment (PMID 32504559, 34471128)
- VWF (von Willebrand factor): experiment (PMID 31928944, 31978344, 32504559, 32622411, 34471128)

Cell Ontology: CL:0000115
Papers: The Dynamic Transcriptional Cell Atlas of Testis Development during Human Puberty. Cell stem cell 2020 (PMID 31928944) | Widespread transcriptional scanning in the testis modulates gene evolution rates. Cell 2020 (PMID 31978344) | Single-Cell RNA Sequencing of Human, Macaque, and Mouse Testes Uncovers Conserved and Divergent Features of Mammalian Spermatogenesis. Developmental cell 2020 (PMID 32504559) | Coronavirus disease-20 and fertility: viral host entry protein expression in male and female reproductive tissues. Fertility and sterility 2020 (PMID 32622411) | Aging, inflammation and DNA damage in the somatic testicular niche with idiopathic germ cell aplasia. Nature communications 2021 (PMID 34471128)
